# mitotic actomyosin contractile ring, proximal layer

Organism: Candida albicans SC5314
Source: Gene Ontology annotations
Aspect: cellular component
Evidence codes: IBA biological aspect of ancestor; IEA electronic annotation

The region of the mitotic actomyosin ring adjacent to the plasma membrane where membrane bound scaffolds are located.

Genes annotated directly (1):
- HOF1 (formin-binding protein): located in, IEA | is active in, IBA

Genes annotated directly: located in, IEA (8):
- BNI1 (formin)
- CDC10 (septin)
- RGD1 (Rgd1p)
- CDC3 (septin)
- CDC12 (septin)
- IQG1 (Iqg1p)
- MYO1 (myosin 1)
- ACT1 (actin)

Identifier: GO:0120104
Synonyms: actomyosin contractile ring, proximal layer
Parent terms: is a cellular anatomical structure; part of mitotic actomyosin contractile ring
